Organism: Sus scrofa
Source: Gene Ontology annotations
Aspect: biological process
Evidence codes: IBA biological aspect of ancestor; IEA electronic annotation

Genes annotated directly (3):
- SHISA7 (shisa family member 7): involved in, IBA
- LHFPL4 (LHFPL tetraspan subfamily member 4): involved in, IBA; IEA
- GPHN (gephyrin): involved in, IEA

GO term: gamma-aminobutyric acid receptor clustering
The receptor clustering process in which gamma-aminobutyric acid (GABA) receptors are localized to distinct domains in the cell membrane.
Identifier: GO:0097112
Synonyms: GABA receptor clustering
Parent terms: is a neurotransmitter-gated ion channel clustering; part of postsynaptic membrane organization
